# GOBP_REGULATION_OF_OPSONIZATION

Organism: Mus musculus
Source: MSigDB 2026.2.Mm, GO biological process

regulation of opsonization

Members (12):
C3 Pla2g5 Colec11 Masp2 Cfp Mbl2 Masp1 Colec10 Fcnb Myo18a Zp3r C4bp

Exact source: GO:1903027
